Compound: GW801372X
Species: Homo sapiens
Database: DSigDB
Evidence: kinase inhibitor profiling, GSK panel

Targets (17):
- ROS1 (ROS proto-oncogene 1, receptor tyrosine kinase): 13.01% of control activity at 1uM
- PDGFRA (platelet derived growth factor receptor alpha): 8.1% of control activity at 1uM
- CSF1R (colony stimulating factor 1 receptor): 5.83% of control activity at 1uM
- DYRK1A (dual specificity tyrosine phosphorylation regulated kinase 1A): 14.98% of control activity at 0.1uM; 8.83% of control activity at 1uM
- PTK2B (protein tyrosine kinase 2 beta): 4.13% of control activity at 1uM
- GSK3B (glycogen synthase kinase 3 beta): 10.07% of control activity at 1uM
- AURKC (aurora kinase C): 5.58% of control activity at 1uM
- DYRK1B (dual specificity tyrosine phosphorylation regulated kinase 1B): 12.62% of control activity at 0.1uM; 7.56% of control activity at 1uM
- CDK5 (cyclin dependent kinase 5): 9.89% of control activity at 1uM
- GSK3A (glycogen synthase kinase 3 alpha): 13.17% of control activity at 1uM
- CDK2 (cyclin dependent kinase 2): -9.74% of control activity at 1uM; 9.95% of control activity at 1uM
- AURKA (aurora kinase A): 5.75% of control activity at 1uM
- CDK1 (cyclin dependent kinase 1): 8.66% of control activity at 1uM
- FLT3 (fms related receptor tyrosine kinase 3): 9.18% of control activity at 1uM
- HIPK1 (homeodomain interacting protein kinase 1): 13.24% of control activity at 0.1uM; 6.35% of control activity at 1uM
- CLK2 (CDC like kinase 2): 0.8% of control activity at 0.1uM; 0.14% of control activity at 1uM
- KIT (KIT proto-oncogene, receptor tyrosine kinase): 3.8% of control activity at 0.1uM; 7.49% of control activity at 1uM; 2.74% of control activity at 1uM; 1.87% of control activity at 1uM
